GO term: neuron migration
Species: Danio rerio
Database: Gene Ontology annotations
Description: The characteristic movement of an immature neuron from germinal zones to specific positions where they will reside as they mature.
Identifier: GO:0001764
Synonyms: neuron chemotaxis; neuronal migration
Parent terms: is a cell migration; part of generation of neurons
Child terms with annotated genes: gonadotrophin-releasing hormone neuronal migration to the hypothalamus (2); motor neuron migration (8)
Aspect: biological process
Evidence codes: IBA biological aspect of ancestor; IEA electronic annotation; IGI genetic interaction; IMP mutant phenotype; ISS sequence or structural similarity

Genes annotated directly (12):
- cdh2 (cadherin 2, type 1, N-cadherin (neuronal)): acts upstream of or within, IMP PMID:16129396 | involved in, IEA
- hdac1 (histone deacetylase 1): acts upstream of or within, IMP PMID:17716875
- prickle1b (prickle homolog 1b): acts upstream of or within, IGI with ZFIN:ZDB-MRPHLNO-071221-3, ZFIN:ZDB-MRPHLNO-100614-4 PMID:21521740; IMP PMID:21521740
- astn1 (astrotactin 1): involved in, IEA; IBA
- rest (RE1-silencing transcription factor): acts upstream of or within, IGI with ZFIN:ZDB-MRPHLNO-071221-3, ZFIN:ZDB-MRPHLNO-100614-4 PMID:21521740; IMP PMID:21521740
- hgfa (hepatocyte growth factor a): acts upstream of or within, IMP PMID:19732764
- pomgnt2 (protein O-linked mannose N-acetylglucosaminyltransferase 2 (beta 1,4-)): involved in, ISS
- scrib (scribble planar cell polarity protein): acts upstream of or within, IMP PMID:15829519
- vangl2 (VANGL planar cell polarity protein 2): acts upstream of or within, IMP PMID:12105418; IGI with ZFIN:ZDB-MRPHLNO-041217-5, ZFIN:ZDB-MRPHLNO-051128-5 PMID:19013446; IGI with ZFIN:ZDB-MRPHLNO-041217-5, ZFIN:ZDB-MRPHLNO-060119-1 PMID:19013446; IMP PMID:19013446 | involved in, IMP PMID:11820812; IMP PMID:12105418; IGI with prickle1a PMID:12874125
- supt5h (SPT5 homolog, DSIF elongation factor subunit): acts upstream of or within, IMP PMID:16193504
- cdh1 (cadherin 1, type 1, E-cadherin (epithelial)): acts upstream of or within, IMP PMID:16129396 | involved in, IEA
- sh3rf1 (SH3 domain containing ring finger 1): involved in, ISS

Genes annotated directly: involved in, IEA (13):
- astn2 (astrotactin 2)
- reln (reelin)
- cdh28 (cadherin 28)
- si:busm1-71b9.3 (si:busm1-71b9.3)
- fat3b (FAT atypical cadherin 3b)
- cdh31 (cadherin 31)
- cdh15 (cadherin 15, type 1, M-cadherin (myotubule))
- fat3a (FAT atypical cadherin 3a)
- cdh13 (cadherin 13, H-cadherin (heart))
- zmp:0000000625 (zmp:0000000625)
- si:dkey-30c15.12 (si:dkey-30c15.12)
- cdh30 (cadherin 30)
- sned1 (sushi, nidogen and EGF-like domains 1)

Genes annotated directly: involved in, IBA (13):
zgc:162872 trim46a abi2b trim46b abi1a abi3a dab1a abi1b abi2a abi3b neo1b sdccag8 neo1a

Further genes annotated to more specific terms (5):
ndnf, lhx1a, adgra3, nhsl1b, cars2
